Relations of Homo sapiens GDI2 in curated interaction databases, through Pathway Commons

GDI2 interacts with ABCC6 (BioGRID) [PMID 29704455]; ACTB (BioGRID) [PMID 34079125]; ACTR6 (IntAct) [PMID 17353931]; AGR2 (BioGRID) [PMID 30575818]; AHCY (IntAct) [PMID 28877994]; AIP (BioGRID) [PMID 22939629]; AKAP1 (BioGRID) [PMID 34079125]; ARF6 (IntAct) [PMID 17353931]; ARHGDIG (BioGRID) [PMID 26344197]; ASXL1 (BioGRID) [PMID 36180891]; ASXL2 (BioGRID) [PMID 36180891]; ASXL3 (BioGRID) [PMID 36180891]; ATG5 (IntAct) [PMID 17353931]; ATP1A1 (BioGRID) [PMID 35681168]; BACE1 (IntAct) [PMID 20354142]; BAG1 (BioGRID) [PMID 34428256]; BAG3 (BioGRID) [PMID 23824909]; BAP1 (BioGRID) [PMID 35446349]; BCAP31 (BioGRID) [PMID 31588230]; BICD2 (BioGRID) [PMID 28718761]; BIRC3 (BioGRID) [PMID 30948266]; BRD4 (BioGRID) [PMID 32416067]; BSG (BioGRID) [PMID 34709727]; C10orf88 (IntAct/BioGRID) [PMID 28514442, 33961781]; CCNF (BioGRID) [PMID 36114006].
GDI2 interacts with CD274 (BioGRID) [PMID 32941674]; CFTR (IntAct/BioGRID) [PMID 26618866, 36012204]; CHMP4C (BioGRID) [PMID 31586073]; CLIC3 (BioGRID) [PMID 26344197]; CMPK1 (BioGRID) [PMID 35831314]; CNR2 (IntAct/BioGRID) [PMID 31616248]; CPNE1 (BioGRID) [PMID 35831314]; CTTN (IntAct) [PMID 28877994]; CUL3 (BioGRID) [PMID 35563538]; DNAJB1 (BioGRID) [PMID 35271311]; DNAJB4 (BioGRID) [PMID 35271311]; DNAJC8 (BioGRID) [PMID 35271311]; DUT (BioGRID) [PMID 22863883]; EIF1B (IntAct) [PMID 17353931]; EIF4H (BioGRID) [PMID 35271311]; EIF6 (IntAct) [PMID 17353931]; ELAVL1 (BioGRID) [PMID 19322201]; EMC1 (BioGRID) [PMID 27342126]; EMC2 (BioGRID) [PMID 27342126]; EP300 (BioGRID) [PMID 15220332]; EPHA6 (IntAct/BioGRID) [PMID 35384245]; EZH2 (BioGRID) [PMID 36517590]; EZR (BioGRID) [PMID 26344197]; FAM20C (BioGRID) [PMID 32149426]; FH (BioGRID) [PMID 26344197].
GDI2 interacts with FN1 (IntAct/BioGRID) [PMID 19738201, 28514442, 33961781]; FZR1 (BioGRID) [PMID 33306668]; GDI1 (IntAct/BioGRID) [PMID 28514442, 33961781, 35271311]; GH1 (IntAct) [PMID 17353931]; GLRA2 (IntAct/BioGRID) [PMID 21988832]; GPS1 (BioGRID) [PMID 35271311]; GSK3B (BioGRID) [PMID 35831314]; HAX1 (BioGRID) [PMID 32877691]; HNF1A (BIND) [PMID 14988562]; HNRNPA2B1 (BioGRID) [PMID 35831314]; HSPA1A (BioGRID) [PMID 32687490, 35271311]; HSPA1B (BioGRID) [PMID 32687490, 35271311]; HSPA1L (BioGRID) [PMID 35271311]; HSPA7 (BioGRID) [PMID 32687490, 35271311]; HSPA8 (BioGRID) [PMID 27684187]; HSPB1 (IntAct/BioGRID) [PMID 25277244, 26344197]; HSPH1 (BioGRID) [PMID 35271311]; HUWE1 (BioGRID) [PMID 25147182]; IQCB1 (IntAct/BioGRID) [PMID 21565611]; ISG15 (BioGRID) [PMID 16009940]; JUN (IntAct) [PMID 25609649]; KAT6A (BioGRID) [PMID 36180891]; LGALS9 (BioGRID) [PMID 31995728]; LINC00632 (BioGRID) [PMID 36527092]; LINC01554 (BioGRID) [PMID 30809309].
GDI2 interacts with LMNA (BioGRID) [PMID 35271311]; LOXL2 (BioGRID) [PMID 31409639]; MACROH2A1 (IntAct/BioGRID) [PMID 28514442]; MAP1B (BioGRID) [PMID 35777956]; MAP2K2 (IntAct/BioGRID) [PMID 32707033]; MAP3K7 (IntAct/BioGRID) [PMID 32707033]; MAPK13 (IntAct) [PMID 19135240]; MAPT (IntAct) [PMID 35063084]; MCM2 (BioGRID) [PMID 25963833]; MERTK (IntAct/BioGRID) [PMID 35384245]; MGME1 (BioGRID) [PMID 35831314]; MMGT1 (BioGRID) [PMID 27342126]; MYLK (IntAct/BioGRID) [PMID 32707033]; NAPA (IntAct) [PMID 28877994]; NAPG (IntAct) [PMID 28877994]; NCBP2 (IntAct) [PMID 26382858]; NCBP3 (IntAct) [PMID 26382858]; NDN (BioGRID) [PMID 32529326]; NEK7 (IntAct/BioGRID) [PMID 32707033]; NHLRC2 (BioGRID) [PMID 31594818]; NREP (BioGRID) [PMID 25336651]; OGT (BioGRID) [PMID 32994395]; PACS1 (BioGRID) [PMID 35831314]; PAK2 (IntAct) [PMID 17353931]; PAPSS2 (BioGRID) [PMID 35831314].
GDI2 interacts with PARP1 (BioGRID) [PMID 35013556]; PCDH7 (BioGRID) [PMID 36762613]; PEBP1 (IntAct/BioGRID) [PMID 31980649]; PHGDH (IntAct) [PMID 28877994]; PLEKHA4 (BioGRID) [PMID 31091453]; PLEKHA7 (IntAct) [PMID 28877994]; PLIN3 (BioGRID) [PMID 26344197]; PMAIP1 (BioGRID) [PMID 32913203]; PPT1 (BioGRID) [PMID 26217791]; PREP (BioGRID) [PMID 26344197]; PRKAB1 (IntAct) [PMID 17353931]; PRKCE (IntAct/BioGRID) [PMID 31980649]; PRKCZ (IntAct/BioGRID) [PMID 32707033]; PRKD2 (IntAct/BioGRID) [PMID 32707033]; PRKN (BioGRID) [PMID 35256949, 35509820]; QRSL1 (BioGRID) [PMID 35831314]; RAB10 (IntAct/BioGRID) [PMID 19570034, 26344197, 26824392, 35271311]; RAB11A (BioGRID/HPRD) [PMID 10512627, 34079125, 35271311]; RAB11B (BioGRID) [PMID 22939629, 35271311]; RAB12 (IntAct/BioGRID) [PMID 26824392, 35271311]; RAB13 (BioGRID) [PMID 35271311]; RAB14 (BioGRID) [PMID 35271311]; RAB18 (BioGRID) [PMID 35271311]; RAB1A (IntAct/DIP/BioGRID) [PMID 20176951, 22939629, 26344197, 28514442, 33961781, 35271311]; RAB1B (IntAct/BioGRID) [PMID 26186194, 26344197, 28514442, 33961781, 35271311].
GDI2 interacts with RAB21 (BioGRID) [PMID 33961781, 35271311]; RAB22A (BioGRID) [PMID 35271311]; RAB23 (BioGRID) [PMID 35271311]; RAB24 (IntAct/BioGRID) [PMID 20562859, 33961781, 35271311]; RAB25 (BioGRID) [PMID 37232246]; RAB2A (BioGRID/HPRD) [PMID 10512627, 34079125, 35271311]; RAB2B (BioGRID) [PMID 33961781, 35271311]; RAB31 (IntAct/BioGRID) [PMID 26186194, 28514442, 33961781]; RAB32 (BioGRID) [PMID 33961781]; RAB33A (BioGRID) [PMID 33961781]; RAB35 (BioGRID) [PMID 34079125, 35271311]; RAB3A (IntAct/BioGRID) [PMID 28514442, 33961781, 35271311]; RAB43 (BioGRID) [PMID 33961781]; RAB4A (IntAct/BioGRID/HPRD) [PMID 10512627, 19570034, 33961781, 34079125, 35271311, 37232246]; RAB5A (IntAct/BioGRID/HPRD) [PMID 10512627, 28514442, 31980649, 33961781, 34079125, 35271311]; RAB5B (BioGRID) [PMID 35271311]; RAB5C (IntAct/BioGRID) [PMID 28514442, 33961781, 34079125, 35271311]; RAB6A (BioGRID) [PMID 35271311]; RAB6B (IntAct/BioGRID) [PMID 28514442, 33961781, 35271311]; RAB7A (BioGRID) [PMID 26344197, 29360040, 34432599, 35271311]; RAB8A (IntAct/DIP/BioGRID/HPRD) [PMID 10512627, 25860027, 26344197, 26824392, 29125462, 35271311]; RAB8B (IntAct/BioGRID) [PMID 26344197, 28514442, 35271311]; RAB9A (IntAct/BioGRID/HPRD) [PMID 10512627, 28514442, 33961781, 34079125, 35271311]; RABIF (IntAct) [PMID 25860027]; RASSF10 (IntAct/BioGRID) [PMID 24366813].
GDI2 interacts with RBM39 (BioGRID) [PMID 28302793]; RDX (BioGRID) [PMID 26344197]; RECQL4 (BioGRID) [PMID 29229926]; RIPK4 (IntAct/BioGRID) [PMID 32707033]; RPN1 (IntAct) [PMID 28877994]; RPRD1B (IntAct) [PMID 28877994]; RPSA (IntAct) [PMID 28877994]; RRBP1 (IntAct) [PMID 28877994]; RRS1 (BioGRID) [PMID 35271311]; RSPRY1 (IntAct) [PMID 28877994]; SAFB (IntAct) [PMID 28877994]; SAR1B (BioGRID) [PMID 35271311]; SDC4 (IntAct) [PMID 28877994]; SEC13 (IntAct) [PMID 28877994]; SEC23A (IntAct) [PMID 28877994]; SEC23B (IntAct) [PMID 28877994]; SEC24C (IntAct) [PMID 28877994]; SEH1L (IntAct) [PMID 28877994]; SEMA7A (IntAct) [PMID 28877994]; SEPHS1 (IntAct) [PMID 28877994]; SEPTIN2 (IntAct) [PMID 28877994]; SEPTIN7 (IntAct) [PMID 28877994]; SERPINH1 (IntAct) [PMID 28877994]; SET (IntAct) [PMID 28877994]; SETD1A (IntAct) [PMID 28877994].
GDI2 interacts with SF1 (IntAct) [PMID 28877994]; SFPQ (IntAct) [PMID 28877994]; SGF29 (IntAct) [PMID 28877994]; SGK1 (IntAct) [PMID 17353931]; SGTA (IntAct/BioGRID) [PMID 28877994, 35271311]; SH3GL1 (IntAct) [PMID 28877994]; SH3KBP1 (IntAct) [PMID 28877994]; SHKBP1 (IntAct) [PMID 28877994]; SIPA1L3 (IntAct) [PMID 28877994]; SIRT7 (BioGRID) [PMID 22586326]; SKA3 (IntAct/BioGRID) [PMID 26496610]; SLBP (IntAct) [PMID 28877994]; SMAD3 (IntAct/BioGRID) [PMID 26496610]; SMN1 (IntAct) [PMID 28877994]; SMN2 (IntAct) [PMID 28877994]; SMTN (IntAct) [PMID 28877994]; SMURF1 (BioGRID) [PMID 23184937]; SNRNP70 (IntAct) [PMID 28877994]; SNW1 (IntAct) [PMID 28877994]; SNX9 (IntAct) [PMID 28877994]; SORBS1 (IntAct) [PMID 28877994]; SORBS2 (IntAct) [PMID 28877994]; SOX2 (BioGRID) [PMID 34732716]; SPINT1 (IntAct) [PMID 28877994]; SPTAN1 (IntAct) [PMID 28877994].
GDI2 interacts with SPTBN1 (IntAct) [PMID 28877994]; SQSTM1 (IntAct) [PMID 28877994]; SRC (IntAct) [PMID 28877994]; SRF (BioGRID) [PMID 12530967]; SRRM2 (IntAct) [PMID 28877994]; SRRT (IntAct) [PMID 28877994]; SSR1 (IntAct) [PMID 28877994]; STIP1 (BioGRID) [PMID 26344197]; STMN1 (BioGRID) [PMID 26344197]; STOML2 (IntAct) [PMID 28877994]; STON2 (IntAct) [PMID 28877994]; TAGLN (IntAct) [PMID 32774160]; TAGLN3 (BioGRID) [PMID 26344197]; TIFAB (IntAct) [PMID 32101751]; TJP2 (BioGRID) [PMID 34079125]; TNFRSF14 (IntAct) [PMID 17353931]; TOMM70 (BioGRID) [PMID 35271311]; TRAF6 (IntAct) [PMID 17353931]; TRIM25 (BioGRID) [PMID 29117863]; TRIM39 (BioGRID) [PMID 33846303]; TRIM67 (BioGRID) [PMID 36215168]; TUBB (BioGRID) [PMID 34079125]; TXNDC5 (BioGRID) [PMID 26344197]; U2AF2 (BioGRID) [PMID 26641092]; UBE2M (BioGRID) [PMID 28581483].
GDI2 interacts with UFL1 (BioGRID) [PMID 32807901]; UNK (BioGRID) [PMID 25737280]; VHL (IntAct) [PMID 17353931]; VPS33A (BioGRID) [PMID 29778605]; WDFY2 (BioGRID) [PMID 26344197]; ZNF598 (BioGRID) [PMID 35831314]; ZRANB1 (BioGRID) [PMID 35944360].